Gene set: Central amygdalar nucleus
Species: Mus musculus (genes given as human orthologs)
Database: Harmonizome dataset Allen Brain Atlas Adult Mouse Brain Tissue Gene Expression Profiles
Set type: tissue
Association: gene-tissue associations by differential expression of gene across tissues
Measurement: gene expression by in situ hybridization

High expression (313):
DEFB116, IRAK4, CPA3, TGM6, ZNF473, RPS6KA2, SVOPL, TEKT4, KLK9, STK26, KLF8, SSBP2, SCN5A, NPAT, ARAF, LBR, TPMT, ZFP92, RBSN, PRKACB, TRIQK, GCM2, FLOT1, FAM110C, KLF14,
LRTM1, WFS1, SLC22A14, CEP15, OPN1SW, ANKFN1, ARHGAP19, MBTD1, BNC1, TECTA, THBS3, SLC25A26, CSTPP1, CD68, PGBD1, MNX1, KCNU1, MERTK, LTV1, NT5E, SPG21, DOCK10, TCAF1, OTOR, RGL1,
EPHX2, OTOP3, CHCT1, TBC1D13, OVGP1, DKC1, TRIM35, VPS51, MEGF6, PTPDC1, PIGM, CFAP45, VPS54, OTOF, DIABLO, RUNX3, SLC15A1, PSD, MDP1, TMEM120B, ZNF667, GPR83, BBOF1, NPEPL1, AURKC,
MEAF6, NXPH2, CASP6, LCMT1, SEH1L, DYNLT5, GAS2L3, PRPH2, MBLAC2, SNRNP27, FGA, SCML4, PRPH, TCEAL5, P2RX7, KCNH6, MBD1, ULBP1, SSMEM1, INO80, SMAGP, TEKT3, SLCO2B1, CD209, MSC,
BCORL1, CHL1, KLHL11, ZNF606, NCF1, TEX10, XPO7, TACR2, MRGPRX2, RPL21, HSBP1, ARID4A, TWIST1, CLRN1, ZDHHC17, PTBP3, DLX4, SLC75A1, MCOLN2, CCDC25, TRIM42, SRA1, RRS1, STKLD1, TRAF1,
RABGAP1L, ZNF613, PHC1, ACY1, GDF1, PRRX1, RSPH4A, FCER2, BST1, SF3B5, RXFP2, PNMT, BPIFB3, OR7C2, LYPD1, MTCH1, PEX5, WDR76, SLC35E1, GATA3, TACR1, RPL31, KCTD11, FUT2, BCAP29,
TOMM70, MINDY4, ASCC2, GAP43, INSYN2A, ELK3, SLK, CD28, RIOK3, ANKZF1, POR, TMPRSS7, CDO1, MRPL1, SMARCC1, IL1B, MPZL1, PDYN, CPS1, AP3D1, UBTF, NAGK, OR2T8, SLC35F4, CSF3R,
INS, CPB1, EPB42, SLC52A2, DLX6, RDH5, SELPLG, SPATA32, KIF23, AK2, SERPINA6, GAD2, ABCG8, HTR7, FGF17, FNDC3A, PENK, C11orf96, CDK8, COL7A1, EXOC7, EXD1, AP1S1, FBXL20, ADORA2A,
ORMDL2, CDKN2A, GPS2, SH2D5, COX18, TMEM237, CFAP276, PRSS16, ING4, PLPPR1, CLDN14, GRPR, CD2BP2, OXTR, ADGRF4, WDR64, LMO7, ARHGEF16, TAS2R46, CCT7, ANKRD29, MEGF10, GALNT16, TWF2, RBM41,
ANKLE2, BRIP1, DRD2, GPR101, KLK12, KAZN, LOC102723545, PBX3, USP22, MOB3A, TMEM39B, ADGRB3, MMRN1, SYTL1, BCL3, OR5J2, PYROXD2, DHX34, WDR72, FGF2, CZIB, CEP70, NRAS, XPR1, TRUB1,
PDE1C, TAC3, FOXO1, SSR3, IKZF3, NDEL1, LSMEM1, TAF5L, LIMD2, CALML4, NR2E1, NIFK, SPATA6, CAMK1G, F13A1, PRR3, ZNF326, CD300LF, NSG2, PNCK, CRHR2, SMYD1, GJB4, BCR, GABRB1,
RNF214, FBXO6, DDIAS, JADE2, NPC2, SHPK, AKAP1, IL31RA, MEI1, POMGNT2, CDC37, TAAR6, SLC25A51, PACS1, TRIM63, MPHOSPH6, CYP3A5, CAV3, PCDHA13, PARD3, SIX3, ELAPOR1, MUC5B, LNX2, GTF2A1,
INTS3, SDCCAG8, ACTL6B, ZNF524, RAB3IP, LHX6, EEF1G, FUBP1, PRCP, PCDH19, CCDC154, F5, C11orf97

Low expression (439):
C1orf52 NCF4 IBSP NUBP2 TRMT10A POU2F3 REG1A ABT1 SH2D1A TTF2 LOC100507656 HOXB6 CHTF18 WDR25 FCRLA LMOD2 PIK3AP1 LATS1 CDX4 ACER1 GLDN UBASH3A SUSD3 HEPACAM2 TVP23A
CDC26 SLC7A7 FAM78B UGGT2 YTHDF2 IFT43 HAO1 ERC1 CDCA4 ATRX TTN SOWAHB MYH13 HAT1 SPRY4 EPHB3 SALL4 TNNI3 IRX4 CRBN DCUN1D4 D2HGDH PHF5A PTX4 LAMTOR3
EPO BSND PCDHAC1 KRT81 TAS2R7 TPD52L3 IL15RA SLAIN2 CCNE2 ITGAD LRIF1 ZBTB25 LOC390937 RTN4IP1 ANKLE1 GBA1 PM20D2 NAPSA PRR9 KBTBD12 DMBX1 LCTL ACTL7B SH2D4A PSMC2
DTWD2 FANCC SRPRB PELI2 ZC4H2 IGHMBP2 SLC2A2 NRG4 CD3D CNTN6 PSMF1 DDX11 TRIP6 GK5 SLC61A1 TOMM40L CEL BMPR1B OCIAD1 MEX3C ADAM21 PAK4 KLF15 RNF144A CEBPG
S100A4 PCDHGB1 CCL3L3 CST8 HERPUD2 PUDP SLC7A6OS RAB33A HORMAD1 LIPI RIOK1 ALPI OXA1L IGBP1 BCLAF3 TESPA1 UAP1L1 MYC SLC20A2 CXCR2 VCPKMT SPECC1 TRMT11 RAB39B PKD2L1
CCDC28B NOP9 RBPJ CASP9 ELMOD2 ASCC1 CDON THRSP PCBD2 SMARCD2 CYB5D1 PRMT7 RPRD1B IMPDH1 OGFOD2 OR52B4 CABP4 HCK CASP14 COX7B LRRC63 ANGPT4 LRR1 PCYOX1L CDK2AP2
FYTTD1 FTCD SCAND1 RGMB GPR160 MPZL2 MIA3 POM121L2 MS4A7 KAT5 INSL6 THEMIS IL4I1 TONSL SLC38A5 KNOP1 NR1D1 TRAPPC11 GPR183 CYP4F2 PSMG3 TMEM106A RTTN H1-3 TEKTL1
SETD7 B3GNT5 FAM162B GSTM2 GHDC RHOJ TMEM169 OR10Q1 GOLPH3 SERPINB7 MAB21L2 SCGB3A1 TUBGCP4 SIAH1 LPCAT1 VWCE EPYC USP39 CRLF2 VWDE TICRR LGSN PROP1 ZC2HC1A BRICD5
METTL5 OR2C1 CDADC1 NT5C1A KRTCAP3 SHCBP1 CETN3 RBM27 ARHGAP32 WNT8B MYB SPEM2 LPAR6 UFSP2 PUS7L SMC6 CLCN7 MRO KCNE3 ZNF251 CD109 FOLR2 ZFAND2A PIK3CB TADA3
TSTD2 ZNF790 PLEK AGTRAP C1orf74 CYTH4 DECR1 GYS1 OR10V1 ATXN7 TBCB DCX EN2 UNC13C KCNJ8 BET1 DIS3 CHRNE SUOX CCL17 UTP3 CLEC5A MIER1 NUS1 THAP1
PALS2 FAM221B CRYGN IL5RA EML3 OR52L1 EMC6 LAYN LRRC47 SLC6A2 PPEF1 KLHL9 CTLA4 IFT172 APCS PGAP3 UBA7 HUS1 TPCN2 SUCLG2 NLRC5 CTSK IFNLR1 ADPRM PACSIN3
KIAA0040 GPAT2 NRN1 DDIT3 EYA3 TMEM165 LARP4 EIF3K DPT OR6K2 NOXRED1 SLC67A2 BRF2 MRPL18 LRRC8C TRAF5 KIRREL2 ACSM4 PLEKHM2 NUFIP2 ZFP1 ASAP2 SFN TRIM56 RBM48
BCL6B MTFP1 CA5A HIVEP1 PPP1R14D EDEM1 PCGF3 PCDHA2 ZKSCAN5 CXXC5 ERMP1 TRIM68 BRAT1 MGA UROD ARSJ PGGHG PSMB2 FMO3 DGKE ZNF367 AQP9 BAZ2A GPC2 TSLIG2
DIP2B TTLL10 IGF1R HYLS1 COL4A4 CFAP97 ABHD17A GPHA2 DACT1 B3GALT4 PTCHD4 ADAD2 TLCD3B EDEM2 TSGA10 TMEM132C ITGA2 TMED9 SSPN TMEM89 SLC37A4 MKRN3 RINT1 OLFM1 SERF2
CCR10 SPZ1 ZBTB7B PPP4C NDUFB4 MCM5 GTPBP8 DPM2 STIP1 FTH1 LARS2 ZNF519 DLC1 STK33 MCC DNAI2 ETFB MGAT4B VARS1 TIMM10 KLC4 MAP7D3 SNAP91 TMEM127 POLR3G
PILRB SYNPO2L ZYX MARCHF1 WFIKKN1 PTPN22 STYXL1 PRODH2 HSD3B1 ERVFRD-1 INHBB TOPORS DCDC1 SMC1A CARNMT1 INTS12 TACC3 C10orf88 KLK3 SLC24A2 RAG2 NXT2 ZNF143 RD3 DET1
CDKN2B PIGC RNASE1 SNX19 PEX13 PSTK CA8 ADAT2 DMAC1 UBQLNL SLURP1 OR2B11 CD300LG DDX19A PFN1 CES3 MIEF2 KRT71 UBE2L6 HECW1 CLOCK FMNL3 C1orf174 CHFR CCDC9B
TCF15 OR1M1 FAM170A TCF7L1 UBE2E2 ZSCAN5B SPOPL VWA5A TMEM266 BICD1 STMN4 TSLIG1 PRDX4 CTDSP1
